GDP-Man:Man(3)GlcNAc(2)-PP-Dol alpha-1,2-mannosyltransferase activity
Canis lupus familiaris, Gene Ontology annotations

Catalysis of the reaction: an alpha-D-Man-(1->3)-[alpha-D-Man-(1->6)]-beta-D-Man-(1->4)-beta-D-GlcNAc-(1->4)-alpha-D-GlcNAc-diphospho-di-trans,poly-cis-dolichol + 2 GDP-alpha-D-mannose = an alpha-D-Man-(1->2)-alpha-D-Man-(1->2)-alpha-D-Man-(1->3)-[alpha-D-Man-(1->6)]-beta-D-Man-(1->4)-beta-D-GlcNAc-(1->4)-alpha-D-GlcNAc-diphospho-di-trans,poly-cis-dolichol + 2 GDP + 2 H+.

Identifier: GO:0004377
Parent terms: is a alpha-1,2-mannosyltransferase activity; is a GlcNAc(2)-PP-Dol mannosyltransferase activity
Aspect: molecular function
Evidence codes: IBA biological aspect of ancestor; IEA electronic annotation

Genes annotated directly (1):
- ALG11 (ALG11 alpha-1,2-mannosyltransferase): enables, IEA; IBA
